microRNA set: NEDD4
Species: Homo sapiens
Database: miEAA, NPInter mature

microRNAs (26):
hsa-miR-30d-3p hsa-miR-302a-3p hsa-miR-518d-3p hsa-miR-1245a hsa-miR-519a-3p hsa-miR-29b-1-5p hsa-miR-518e-3p hsa-miR-519b-3p hsa-miR-522-3p hsa-miR-3163 hsa-miR-30c-1-3p hsa-miR-28-3p hsa-miR-30a-3p hsa-miR-518f-3p hsa-miR-10a-3p hsa-miR-30e-3p hsa-miR-519c-3p hsa-miR-526a-5p hsa-miR-186-3p hsa-miR-30b-3p hsa-miR-99b-3p hsa-miR-523-3p hsa-miR-628-3p hsa-miR-10b-3p hsa-miR-759
hsa-miR-520c-3p
